SF3B3
Homo sapiens, miEAA, NPInter mature

microRNAs (25):
- hsa-miR-15b-5p
- hsa-miR-361-3p
- hsa-miR-16-1-3p
- hsa-miR-548f-3p
- hsa-miR-615-3p
- hsa-miR-548o-3p
- hsa-miR-324-3p
- hsa-miR-221-3p
- hsa-miR-342-3p
- hsa-miR-100-5p
- hsa-miR-493-3p
- hsa-miR-2278
- hsa-miR-1323
- hsa-miR-19b-1-5p
- hsa-miR-193b-3p
- hsa-miR-19a-3p
- hsa-miR-543
- hsa-miR-548a-3p
- hsa-miR-216a-3p
- hsa-miR-532-3p
- hsa-miR-548e-3p
- hsa-miR-411-3p
- hsa-miR-503-3p
- hsa-miR-548g-3p
- hsa-miR-296-3p
